Organism: Mus musculus
Source: Alliance of Genome Resources curated wild-type expression
Aspect: anatomical structure

Genes expressed here (4):
- C1qtnf2 (C1q and tumor necrosis factor related protein 2): (TS23, RNA in situ) PMID:21267068
- Epyc (epiphycan): (TS23, RNA in situ) PMID:21267068
- Mir140 (microRNA 140): (TS23, RNA in situ) PMID:21267068
- Trip10 (thyroid hormone receptor interactor 10): (TS23, RNA in situ) PMID:21267068

Structure: foramen ovale of chondrocranium
Identifier: EMAPA:18711
Parent terms: part of chondrocranium
